epidermal cell
Homo sapiens, TISSUES (Jensen lab), knowledge channel; confidence from 1 to 5

Cell of epidermis in animals.

Identifier: BTO:0001470
Parent terms: part of epidermis
Child terms with annotated genes: hair follicle (33); keratinocyte (136); melanocyte (19)
Aspect: BrendaTissueOBO

Genes annotated directly: confidence 4, UniProtKB-RC (188):
ABCB5, AIG1, ALG8, ALOX12B, AMPD3, ANGPTL4, APEX1, APOBEC3A, APOBEC3B, ARL6IP5, ATIC, ATP2C1, BNC1, BNIP3L, CALR, CALU, CANX, CARMIL2, CASP14, CCDC80, CCNE2, CD44, CELA1, CGGBP1, CHRM5,
CHRNA3, CHRNA7, CITED1, CNFN, COL7A1, COPS7A, CORO1A, CSTA, CXCL10, CXCL11, CXCL9, DDR2, DDX11, DDX56, DEFB103A, DEFB103B, DHRS9, DSC2, DSC3, DSG1, DST, DZANK1, EEF1B2, EIF2AK1, EIF3A,
ELP5, ENTPD2, ENTPD3, ENTPD6, EPN3, EVPL, FABP5, FCRLA, FGFR3, FLG2, FLNB, FLOT2, FOXE1, FRMD6, FZD3, GADD45GIP1, GDI1, GHITM, GJB6, GLRX3, GPR143, HNRNPH1, HNRNPH3, HNRNPL, IGF1R,
IL36G, ISL1, ITGA6, ITGB3, ITGB6, IVL, KLF2, KLK7, KRT10, KRT16, KRT19, KRT6B, KRT7, KRT75, KRTAP5-9, KRTCAP2, KRTCAP3, LAMA3, LAMC2, LIPK, LIPM, LIPN, LITAF, LTAP1, MELK,
MST1R, MTIF3, NACC1, NBL1, NCAPG, NRBF2, NUCLEOLIN, PADI3, PDIA3, PERP, PI3, PLAAT4, PNN, PPHLN1, PPL, PRDX2, PRELID1, PSMA5, PSMB2, PSMB3, PSMB4, PSME1, PTBP1, PTK2, PTK6,
RAB11FIP5, RAB23, RAB27A, RAB27B, RAB30, RAB31, RBBP4, RDH16, RHEB, RNASE7, RNF31, RNF4, RO60, S100A10, S100A11, S100A16, S100A2, S100A7, S100A8, S100A9, SAP18, SDR16C5, SERPINB1, SFN, SGK1,
SH3BGRL3, SLC7A8, SNAI2, SPINK5, SPRR1A, SPRR1B, SPRR2D, SPRR2E, SPRR3, SRI, STIP1, SUGCT, SYPL1, TECR, TFDP2, TGM1, TMEM45A, TMEM9, TP63, TPM3, TPM4, TPT1, TSC22D3, TUBA1B, TUBA1C,
TWF2, UBAP2L, UBE2Q1, UBE3A, USP15, VAV3, VPS25, VPS4A, WARS1, YWHAB, YWHAH, YWHAQ, ZNF622
